TRIM27 (Homo sapiens): relations recorded in MSigDB transcription factor motif sets

TRIM27 has its expression controlled by ARNT; CREB1; E2F1; LEF1; PAX4; SP1.